# methysergide

Organism: Homo sapiens
Source: DSigDB
Evidence: ChEMBL activity

Targets (4):
- ALDH1A1 (aldehyde dehydrogenase 1 family member A1): Potency 3162.3 nM
- DRD1 (dopamine receptor D1): Potency 1000.0 nM
- EHMT2 (euchromatic histone lysine methyltransferase 2): Potency 6309.6 nM
- RECQL (RecQ like helicase): Potency 39810.7 nM
